Set: MP_INCREASED_CIRCULATING_AMYLASE_LEVEL
Species: Mus musculus
Database: MSigDB 2026.2.Mm, Mammalian Phenotype Ontology
Description: greater concentration of a group of amylolytic enzymes that cleave starch, glycogen, and related alpha-1,4-glucans in the blood
Exact source: MP:0008806

Members (101):
Abcb11 Adgrg5 Adipor1 Agl Alms1 Ampd2 Ankhd1 Ap4e1 Aqp1 Arhgap30 Arhgef18 Atp5mk Bach2 Barx2 Cadps2 Cant1 Capn12 Cbx6 Ccpg1 Cd1d1 Ceacam3 Chaf1b Chic2 Cib3 Cibar1
Cog6 Col4a5 Cpa1 Cyb561 Daam2 Elovl6 Emcn Epg5 Erlin2 Fgf22 Firrm Gatm Gba1 Gja8 Glra2 Glt8d2 Gnao1 Gosr2 Gria1 Herc1 Ide Ints9 Itch Itsn1 Jmjd7
Kcnj6 Kctd1 Kmt2d Lepr Lrba Man2a1 Mllt3 Mphosph9 Mug1 Ncaph2 Ncf4 Neto2 Nrxn1 Pak2 Pax5 Pcsk2 Pcsk9 Pdzd8 Pfn1 Phyh Pramel31 Prdm4 Prrt2 Pzp Rap1gap
Rbm39 Rbpjl Retreg3 Rnf145 Rnf157 Rragc Scn4a Shmt1 Sidt2 Sik3 Slc16a2 Slc25a10 Slc29a3 Snca Spryd3 Susd6 Tbc1d22a Tmem127 Tmprss15 Tram2 Ube2j1 Vps13c Wfdc2 Xdh Zfp341
Zmym4
